# Tessier cleft

Organism: Homo sapiens
Source: Human Phenotype Ontology gene annotations

A congenital malformation with a cleft (gap or opening) in the face.

Genes with this phenotype in their diseases (16):
- ALX1 (ALX homeobox 1): Frontonasal dysplasia-severe microphthalmia-severe facial clefting syndrome (ORPHA:306542, frequent); frontonasal dysplasia - severe microphthalmia - severe facial clefting syndrome (OMIM:613456)
- COLEC10 (collectin subfamily member 10): 3MC syndrome 3 (OMIM:248340)
- CTNNB1 (catenin beta 1): Acrofacial dysostosis, Weyers type (ORPHA:952, frequent)
- DYNC2H1 (dynein cytoplasmic 2 heavy chain 1): Short rib-polydactyly syndrome, Verma-Naumoff type (ORPHA:93271, occasional)
- DYNC2I1 (dynein 2 intermediate chain 1): Short rib-polydactyly syndrome, Verma-Naumoff type (ORPHA:93271, occasional)
- DYNC2I2 (dynein 2 intermediate chain 2): Short rib-polydactyly syndrome, Verma-Naumoff type (ORPHA:93271, occasional)
- EVC (EvC ciliary complex subunit 1): Acrofacial dysostosis, Weyers type (ORPHA:952, frequent)
- EVC2 (EvC ciliary complex subunit 2): Acrofacial dysostosis, Weyers type (ORPHA:952, frequent)
- FRAS1 (Fraser extracellular matrix complex subunit 1): Fraser syndrome 1 (OMIM:219000)
- IFT80 (intraflagellar transport 80): Short rib-polydactyly syndrome, Verma-Naumoff type (ORPHA:93271, occasional)
- POLR1B (RNA polymerase I subunit B): Treacher-Collins syndrome (ORPHA:861, occasional)
- POLR1C (RNA polymerase I and III subunit C): Treacher-Collins syndrome (ORPHA:861, occasional)
- POLR1D (RNA polymerase I and III subunit D): Treacher-Collins syndrome (ORPHA:861, occasional)
- RIPK4 (receptor interacting serine/threonine kinase 4): Bartsocas-Papas syndrome 1 (OMIM:263650, 11/11)
- TCOF1 (treacle ribosome biogenesis factor 1): Treacher-Collins syndrome (ORPHA:861, occasional)
- WDR35 (WD repeat domain 35): Short rib-polydactyly syndrome, Verma-Naumoff type (ORPHA:93271, occasional)

Further genes annotated to more specific terms (5):
- ALX4 (ALX homeobox 4)
- SF3B2 (splicing factor 3b subunit 2)
- SPECC1L (sperm antigen with calponin homology and coiled-coil domains 1 like)
- TBC1D32 (TBC1 domain family member 32)
- ZSWIM6 (zinc finger SWIM-type containing 6)

Identifier: HP:0002006
Synonyms: Cleft of the face; Facial cleft; Tessier facial cleft
Parent terms: is a Abnormality of the face; is a Craniofacial cleft
Child terms with annotated genes: Paramedian facial cleft (1); Orbital cleft (1); Midline facial cleft (2); Transverse facial cleft (1)
